Gene set: brain morphogenesis
Species: Homo sapiens
Database: Harmonizome dataset GO Biological Process Annotations 2015
Description: The process in which the anatomical structures of the brain are generated and organized. The brain is one of the two components of the central nervous system and is the center of thought and emotion. It is responsible for the coordination and control of bodily activities and the interpretation of information from the senses (sight, hearing, smell, etc.). (Gene Ontology, GO_0048854)
Link: http://amigo.geneontology.org/amigo/term/GO:0048854
Set type: biological process

Genes (15):
BBS2, BBS4, CTNNA2, EMX1, MKKS, PAFAH1B1, PAX2, PCNT, PSEN1, PSEN2, PTEN, SHANK3, SLC6A4, SPEF2, ZNF335
